Organism: Homo sapiens
Source: Gene Ontology annotations
Aspect: cellular component
Evidence codes: IEA electronic annotation

Genes annotated directly (2):
- CLDN19 (claudin 19): located in, IEA
- MAG (myelin associated glycoprotein): located in, IEA

GO term: mesaxon
Portion of the ensheathing process (either myelin or non-myelin) where the enveloping lips of the ensheathing cell come together so that their apposed plasma membranes run parallel to each other, separated by a cleft 12 nm wide.
Identifier: GO:0097453
Parent terms: is a ensheathing process
